Gene list: Cleft lip palate pituitary deficiency
Species: Homo sapiens
Database: Enrichr library Rare Diseases AutoRIF ARCHS4 Predictions
Set type: genes associated with a disease
Resource: https://amp.pharm.mssm.edu/geneshot/

Genes (200):
AASS, ABHD12B, AC073135.8, ACER2, ADAMTS12, ADAMTS7, ADGRL2, AEN, ALDH1L2, ALDH7A1, AMOTL1, APELA, ARHGAP28, ARMCX2, ASS1P5, AWAT1, BBS9, BMPR1A, BPIFB9P, C13orf42, C18orf54, CA14, CACHD1, CAMSAP2, CCDC8,
CDC42EP3P1, CDH3, CECR2, CEP78, CHD7, CICP19, CICP6, CKAP4, CLMP, CLN8, CNGA1, CNMD, COL17A1, COL5A2, COL9A1, CRIPTO, CRIPTO3, CSRP2, CTSV, CYP2S1, DCBLD1, DUXAP1, ENAH, ERC1, ERVMER34-1,
EXTL3, FAM124A, FBLIM1, FERMT2, FGF2, FGFR1, FLRT2, FRAS1, FSTL1, FZD7, GCNT2P1, GGA2, GINS4, GJC1, GLB1L3, GLI3, GPC4, GPC6, GPR17, GPR176, GPX8, GULP1, HHLA1, HIP1, HMGA2,
HMGB3, HOMER1, HTATSF1P2, IGF2BP3, IGFL3, IGHV2-5, IGLC1, IL17RD, KIRREL1, KNOP1, L1TD1, LAMA3, LARP7, LGI1, LIMA1, LIN28A, LOC102724560, LRAT, LRIG3, LRP6, LRRN1, MAN1A2P1, MARK2P8, MARVELD3, MCC,
MFAP2, MMP10, MMP16, MMP20, MYH10, MYO1B, NANOG, NANOGNB, NAV2, NLGN4X, NR6A1, NXN, OFD1P17, OTX2, P3H2, PARD3, PAWR, PCDH11X, PCDH18, PIK3C2A, PNMA5, POU5F1, POU5F1B, PPP1R8P1, PRDM14,
PTGFRN, PTPN14, PTPRG, PXDN, QSER1, RAB3B, RBM17P2, RBPMS2, RCOR2, RFTN2, RGS7BP, RND2, RP11-1148O4.1, RP11-141C7.3, RP11-382A20.3, RP11-420J11.1, RP11-478H16.1, RP11-641C17.4, RP11-744K17.8, RP11-747H7.1, RP4-738P11.4, RPS12P2, RPSAP23, RRAS2, SALL1,
SALL2, SALL4, SEMA5A, SEMA6A, SEPHS1, SERPINH1, SFRP1, SGCD, SH3PXD2B, SLC16A1, SLC7A3, SLC7A8, SLIT2, SMARCA1, SMO, SNX7, SOX2, SPRY4, SSX6P, TCEAL8, TCF7L1, TCF7L2, TEAD1, TEAD2, TENT5B,
TERF1, TET1, TGIF1, TMEM98, TMTC3, TRIM59, TRIM71, TRIML2, TUBB8P1, USP44, VANGL2, VRTN, WWC2, YAP1, ZFP42, ZIC2, ZIC5, ZNF281, ZNF423, ZNF462, ZNF532, ZNF562, ZNF826P, ZNF969P, ZSCAN10
